amylin receptor complex 1 (GO:0150056)
Mus musculus, miEAA, GO Annotations indirect mature

microRNAs (15):
- mmu-miR-10a-5p
- mmu-miR-10b-5p
- mmu-miR-1187
- mmu-miR-339-5p
- mmu-miR-466a-5p
- mmu-miR-466b-5p
- mmu-miR-466c-5p
- mmu-miR-466d-5p
- mmu-miR-466e-5p
- mmu-miR-466i-5p
- mmu-miR-466k
- mmu-miR-466l-5p
- mmu-miR-466o-5p
- mmu-miR-466p-5p
- mmu-miR-706
